# female reproductive system disease

Organism: Homo sapiens
Source: DISEASES (Jensen lab), knowledge channel; confidence from 1 to 5

A reproductive system disease that impairs the ability to reproduce and is located in the uterus, vagina, cervix, ovaries or fallopian tubes.

Genes annotated directly (1):
- FMR1 (fragile X messenger ribonucleoprotein 1): confidence 5, MedlinePlus | confidence 4, UniProtKB-KW

Genes annotated directly: confidence 5, MedlinePlus (36):
- INSR (insulin receptor)
- BRIP1 (BRCA1 interacting DNA helicase 1)
- BARD1 (BRCA1 associated RING domain 1)
- FTO (FTO alpha-ketoglutarate dependent dioxygenase)
- GATA4 (GATA binding protein 4)
- AOPEP (aminopeptidase O (putative))
- AKT1 (AKT serine/threonine kinase 1)
- FSHB (follicle stimulating hormone subunit beta)
- RAB5B (RAB5B, member RAS oncogene family)
- OPCML (opioid binding protein/cell adhesion molecule like)
- ERBB4 (erb-b2 receptor tyrosine kinase 4)
- TOX3 (TOX high mobility group box family member 3)
- KRR1 (KRR1 small subunit processome component)
- SUOX (sulfite oxidase)
- AR (androgen receptor)
- MRE11 (MRE11 double strand break repair nuclease)
- BRCA1 (BRCA1 DNA repair associated)
- RAD51C (RAD51 paralog C)
- LHCGR (luteinizing hormone/choriogonadotropin receptor)
- PIK3CA (phosphatidylinositol-4,5-bisphosphate 3-kinase catalytic subunit alpha)
- RAD51D (RAD51 paralog D)
- STK11 (serine/threonine kinase 11)
- PALB2 (partner and localizer of BRCA2)
- CDH1 (cadherin 1)
- RAD50 (RAD50 double strand break repair protein)
- DENND1A (DENN domain containing 1A)
- HMGA2 (high mobility group AT-hook 2)
- NBN (nibrin)
- TP53 (tumor protein p53)
- CHEK2 (checkpoint kinase 2)
- BRCA2 (BRCA2 DNA repair associated)
- THADA (THADA armadillo repeat containing)
- YAP1 (Yes1 associated transcriptional regulator)
- FSHR (follicle stimulating hormone receptor)
- PRKN (parkin RBR E3 ubiquitin protein ligase)
- CTNNB1 (catenin beta 1)

Genes annotated directly: confidence 4, UniProtKB-KW (27):
AARS2, BMP15, BNC1, C14orf39, DIAPH2, ERCC6, FANCM, FIGLA, FOXL2, GDF9, HFM1, HSF2BP, KASH5, MCM8, MEIOB, MGA, MSH4, MSH5, NOBOX, NR5A1, POF1B, SPATA22, STAG3, SYCE1, SYCP2L,
TP63, XRCC2

Further genes annotated to more specific terms (14):
- ALX4 (ALX homeobox 4)
- AURKC (aurora kinase C)
- CFTR (CF transmembrane conductance regulator)
- DPY19L2 (dpy-19 like 2)
- EIF2B1 (eukaryotic translation initiation factor 2B subunit alpha)
- EIF2B2 (eukaryotic translation initiation factor 2B subunit beta)
- EIF2B3 (eukaryotic translation initiation factor 2B subunit gamma)
- EIF2B4 (eukaryotic translation initiation factor 2B subunit delta)
- EIF2B5 (eukaryotic translation initiation factor 2B subunit epsilon)
- LRP2 (LDL receptor related protein 2)
- MKKS (MKKS centrosomal shuttling protein)
- MSX2 (msh homeobox 2)
- NOTCH3 (notch receptor 3)
- ZFPM2 (zinc finger protein, FOG family member 2)

Identifier: DOID:229
Synonyms: Female Genital Disease; Female Genital Diseases; Gynecologic Disease; Gynecologic Diseases
Parent terms: is a reproductive system disease; is a Female Urogenital Diseases
Child terms with annotated genes: vaginal disease (1); prolapse of female genital organ (6); uterine disease (1); infertility (3); Adnexal Diseases (69); Female Genital Neoplasms (19)
